Organism: Mus musculus
Source: Alliance of Genome Resources disease annotations
Evidence codes: IEA electronic annotation; TAS traceable author statement

Associated genes (18):
- Tnnt1 (troponin T1, skeletal, slow): implicated via orthology, IEA based on up (Dme)
- Tnnt3 (troponin T3, skeletal, fast): implicated via orthology, IEA based on up (Dme)
- Actl7b (actin-like 7b): implicated via orthology, IEA based on Act88F (Dme)
- Actl9 (actin-like 9): implicated via orthology, IEA based on Act88F (Dme)
- Tnnt2 (troponin T2, cardiac): implicated via orthology, IEA based on up (Dme)
- Acte1 (actin, epsilon 1): implicated via orthology, IEA based on Act88F (Dme)
- Klhl41 (kelch-like 41): implicated, TAS (Klhl41<tm1a(KOMP)Wtsi>) PMID:28826497
- Actrt3 (actin related protein T3): implicated via orthology, IEA based on Act88F (Dme)
- Lmod3 (leiomodin 3 (fetal)): implicated via orthology, IEA based on lmod3 (Dre)
- Actrt1 (actin-related protein T1): implicated via orthology, IEA based on Act88F (Dme)
- Neb (nebulin): implicated via orthology, IEA based on neb (Dre)
- Acta1 (actin alpha 1, skeletal muscle): implicated via orthology, IEA based on Act88F (Dme)
- Actc1 (actin, alpha, cardiac muscle 1): implicated via orthology, IEA based on actc1b (Dre)
- Actrt2 (actin-related protein T2): implicated via orthology, IEA based on Act88F (Dme)
- Actl7a (actin-like 7a): implicated via orthology, IEA based on Act88F (Dme)
- Tpm2 (tropomyosin 2, beta): implicated via orthology, IEA based on TPM2 (Hsa)
- Tmod3 (tropomodulin 3): implicated via orthology, IEA based on lmod3 (Dre)
- Ankrd1 (ankyrin repeat domain 1): implicated via orthology, IEA based on ANKRD1 (Hsa)

Further genes annotated to more specific terms (9):
Cfl1, Cfl2, Ctns, Dstn, Kbtbd13, Klhl40, Myo18b, Mypn, Tpm3

Disease: nemaline myopathy
A congenital myopathy characterized by generally non-progressive muscle weakness of varying severity and problems with the tone and contraction of skeletal muscles. The muscle cells contain abnormal clumps of threadlike material called nemaline bodies.
Identifier: DOID:3191
Synonyms: nemaline body disease; nemaline myopathies; nemaline rod disease; nemaline rod myopathy; Rod Body Disease; Rod-Body Myopathies
Parent terms: is a congenital myopathy
Child terms with annotated genes: Klippel-Feil syndrome 4 (1); congenital myopathy 4B (1); nemaline myopathy 3 (1); nemaline myopathy 2 (1); nemaline myopathy 9 (1); nemaline myopathy 8 (1); nemaline myopathy 10 (1); nemaline myopathy 11 (1); nemaline myopathy 7 (4); nemaline myopathy 6 (1); nemaline myopathy 5 (1)
